Coagulation factor XIIIA (F13A1)
Therapeutic Target Database, patented-recorded target

Gene: F13A1
Synonyms: Transglutaminase A chain; Protein-glutamine gamma-glutamyltransferase A chain; F13A; Coagulation factor XIII A chain
Class: Acyltransferase
EC number: EC 2.3.2.13
Function: Cross-link alpha-2-plasmin inhibitor, or fibronectin, to the alpha chains of fibrin. Factor XIII is activated by thrombin and calcium ion to a transglutaminase that catalyzes the formation of gamma-glutamyl-epsilon-lysine cross-links between fibrin chains, thus stabilizing the fibrin clot.

Drugs by highest clinical status
Patented: PMID26560530-Compound-13 (inhibitor)
